Organism: Homo sapiens
Source: Harmonizome dataset Pathway Commons Protein-Protein Interactions
Set type: interacting protein
Association: protein-protein associations from low-throughput or high-throughput protein-protein interaction data
Measurement: association by data aggregation

Genes (9):
UBC, TAF4, TBPL1, TAF9, TBP, PSTPIP1, TAF6, TAF9B, TAF5

Gene set: TAF1L
TAF1 RNA polymerase II, TATA box binding protein (TBP)-associated factor, 210kDa-like. This locus is intronless, and apparently arose in the primate lineage from retrotransposition of the transcript from the multi-exon TAF1 locus on the X chromosome. The gene is expressed in male germ cells, and the product has been shown to function interchangeably with the TAF1 product. [provided by RefSeq, Aug 2009] (NCBI Entrez Gene Database, 138474)
Link: http://www.ncbi.nlm.nih.gov/gene/138474
